Transcription factor: MECOM (MDS1 and EVI1 complex locus)
Species: Homo sapiens
Database: ChEA3 tissue library, lymphatic
Content: genes co-expressed with the factor in samples of this tissue

Co-expressed genes (300):
PRKCI, LAPTM4B, RP11-112L18.1, EPHX3, PCDHA6, KLK10, RP11-64D22.5, LRRTM1, H1-1, DAPL1, CLDN3, TNNI3, KLK11, LAMC2, MTCO3P8, DPEP3, OR2W1, LEMD1, C1QL4, RP11-17M15.4, RP13-644M16.1, SCGB2A1, MTND5P35, CTCFL, CHEK2P3,
OR7E28P, CYP4A27P, ROS1, AHNAK2, OR7E89P, SLC34A2, POU2F3, OR5D17P, RP11-14I2.2, DSP, ESRP1, AADACP1, KLK8, MTND5P30, MRPL35P1, M1AP, HOXD3, KRTAP11-1, OR10C1, AC002075.3, RP11-126O22.3, PTGS1, KCTD1, SMR3A, MTATP6P9,
GABRP, ITGB6, OR9G3P, CDK16, PRSS37, SPON1, MTCO1P55, MTND5P27, IGKV1-12, INHBA, OR14J1, NTM, RP3-399J4.1, RP13-644M16.5, KLK7, E2F6P4, CST1, CRABP2, RP11-126O22.6, MTATP6P31, ITGB1P1, C19orf33, OR7E5P, MTCO1P47, LRRC15,
OR5AZ1P, OR9G9, MTCYBP5, OR51P1P, KCNK15, FXYD4, CTB-95B16.1, MTCO2P18, AC130360.7, LRRK1, IGLV3-27, GMPR, RP11-182E14.1, HHLA1, VIM2P, CLDN4, RP1-81D8.5, PBX1, UBE2H, RNF182, NEFMP1, SPINT2, MTND4P5, PRIMA1, PKP4,
OBP2A, OR4A50P, AP000349.1, AP000349.2, PARD3, MTND5P9, SERTAD4, CTC-260E6.7, MTCYBP20, VTCN1, CH17-60O17.7, RAB22A, GJA8, SCGB3A2, RP11-8L18.2, AL031601.4, MSLN, XXBAC-BPG13B8.11, RP11-126O22.2, CRACD, DEFB4B, VN1R68P, MTCO3P18, SNX31, MTND6P25,
KLK6, CACHD1, ADAMTS12, RP11-507K12.1, PAX8, SPARC, OR7E116P, MEX3A, TRHR, FGFR2, KIF1B, CEP89, HNRNPA1P24, RP11-23E10.4, RP1-300I2.3, PCDHA11, TRIM2, PCDHB17P, DHX32, CTB-31C7.3, DEFB116, GNG10P1, RP11-468N14.6, RP11-468N14.12, LYPD6B,
SEC31A, SIX4, MEIS1, MXRA5, AVPR1B, MTCO1P12, KLK13, CLEC5A, RP11-126O22.9, STK35, LARP4B, AC005178.1, TSPYL5, VN1R21P, FXNP1, ESR1, DSG2, DMBX1, MTCYBP29, CALB1, MTND6P11, TACSTD2, MUC1, ARHGEF34P, ACTN4,
PLCB1, ZBTB7C, UPK3B, PPP1R14C, ARHGAP21, RP11-303G3.9, TNNT1, UNC5B, ATP6V1B1, HOXD1, ATXN3, VN2R3P, BEND7, SAMD12, RP11-19P22.6, COL12A1, RP11-927P21.6, RPL12P40, GAREM1, KLF5, MUC16, RP1-172I22.1, OR7D1P, ITGA11, AC007064.25,
TRIM64FP, GXYLT2, AC013410.2, OR6C69P, MTCO2P12, KRTAP19-9P, CBX1P5, CTD-3051L14.14, WT1, MTCO1P9, PCDHB8, EPS8L1, ZNF618, EMX2, RP11-362M19.1, SLC28A3, AC139712.1, EPCAM, RP5-926E3.1, MAPRE1P3, NDUFA5P9, MTCL2, KCNMB2, MTND5P3, RPS26P30,
RP11-468N14.11, OR9A3P, LIMS3, PIK3C2A, ITGBL1, UBA1, PUM1, UGT2B7, ANTXR1, PDCL2P1, IQCK, TRBV26, KIAA1217, OR7E160P, RP11-425D10.1, OR9A4, FTL, HSPD1P21, ZNF704, EPHB3, MYOF, TPGS2, TEAD1, NEO1, NECTIN4,
RP11-463C8.5, DPYSL3, FRG2HP, CDC42EP4, OR51A2, RASAL2, CCDC6, FRAS1, FGD1, CD93, RHPN2, IGSF9, PPP2R3A, IGKV3D-31, RP3-522P13.2, USP9X, RIN2, AC000111.4, RCC2P6, TMPRSS4, AC007618.3, VCL, ARHGAP8, B4GALT5, RP11-274J7.3,
RP11-301M17.2, SH3PXD2B, PLCE1P1, ZNF280A, ARHGEF12, NYNRIN, TMEM41A, XPR1, C4orf51, PABPC1P6, CABYR, PODNL1, CTC-235G5.2, RP11-552J9.1, RP11-100N3.2, ENPP7P5, CCL11, KB-1582A10.2, YBX1P7, FOLR1, MYO1B, NOBOX, RP11-402P6.6, RP11-154D9.1, BGN
